Organism: Homo sapiens
Source: Rat Genome Database disease ontology annotations
Evidence codes: HEP high-throughput expression pattern; IAGP association of genotype and phenotype; IEP expression pattern; IMP mutant phenotype; ISO sequence orthology

Genes annotated directly (54):
- ARHGAP17 (Rho GTPase activating protein 17): ameliorates, ISO PMID:32068187
- BAX (BCL2 associated X, apoptosis regulator): ameliorates, ISO PMID:32068187
- C3 (complement C3): IEP PMID:26476955
- CACNG4 (calcium voltage-gated channel auxiliary subunit gamma 4): IEP PMID:27746059
- CASP3 (caspase 3): treatment, ISO PMID:26550220
- CASP7 (caspase 7): treatment, ISO PMID:26550220
- CCN1 (cellular communication network factor 1): ameliorates, ISO PMID:30371213
- DRAM1 (DNA damage regulated autophagy modulator 1): ISO PMID:30144448 | ameliorates, IMP PMID:30144448
- DSC2 (desmocollin 2): ameliorates, ISO PMID:32068187
- FGD5-AS1 (FGD5 antisense RNA 1): IEP PMID:33174051
- FOS (Fos proto-oncogene, AP-1 transcription factor subunit): treatment, ISO PMID:23054911
- FTO (FTO alpha-ketoglutarate dependent dioxygenase): HEP PMID:35693610
- GATA5 (GATA binding protein 5): susceptibility, IAGP PMID:33684162
- GP6 (glycoprotein VI platelet): ameliorates, IAGP PMID:20227257 | sexual dimorphism, IAGP PMID:20227257
- GPX3 (glutathione peroxidase 3): IEP PMID:28374671
- GSK3B (glycogen synthase kinase 3 beta): ameliorates, ISO PMID:32068187 | treatment, ISO PMID:26591365
- H19 (H19 imprinted maternally expressed transcript): ameliorates, ISO PMID:31755219
- IDH2 (isocitrate dehydrogenase (NADP(+)) 2): IAGP from ClinVar; IAGP from ClinVar PMID:19228619
- IFNG (interferon gamma): ameliorates, ISO PMID:32068187
- IFNGR2 (interferon gamma receptor 2): susceptibility, IAGP PMID:29434065
- IKBKG (inhibitor of nuclear factor kappa B kinase regulatory subunit gamma): ameliorates, ISO PMID:32068187
- IL10 (interleukin 10): ameliorates, ISO PMID:32068187
- IL17A (interleukin 17A): ameliorates, ISO PMID:32068187
- IL1B (interleukin 1 beta): ameliorates, ISO PMID:32068187
- IL33 (interleukin 33): ISO PMID:24837094
- IL33R (interleukin 33 receptor): ISO PMID:24837094
- IL4 (interleukin 4): ameliorates, ISO PMID:32068187
- IL6 (interleukin 6): ameliorates, ISO PMID:32068187
- ITGAM (integrin subunit alpha M): treatment, IEP PMID:21238619
- KIF6 (kinesin family member 6): IAGP PMID:20044086
- MALAT1 (metastasis associated lung adenocarcinoma transcript 1): ameliorates, ISO PMID:29990866
- MAP1LC3A (microtubule associated protein 1 light chain 3 alpha): treatment, ISO PMID:30144448
- MIR126 (microRNA 126): disease progression, IEP PMID:32595526; IEP PMID:36523365
- MIR146A (microRNA 146a): IEP PMID:31866771
- MIR155 (microRNA 155): IEP PMID:31866771
- MIR17 (microRNA 17): treatment, ISO PMID:29536180
- MIR21 (microRNA 21): IEP PMID:31866771; IEP PMID:32595526
- MIR223 (microRNA 223): treatment, ISO PMID:29689569
- MIR320A (microRNA 320a): ISO PMID:29990866
- MT-CO2 (mitochondrially encoded cytochrome c oxidase II): ameliorates, ISO PMID:32068187
- NDUFB5 (NADH:ubiquinone oxidoreductase subunit B5): ameliorates, ISO PMID:35257523
- PF4 (platelet factor 4): treatment, ISO PMID:29407168
- PLCG1 (phospholipase C gamma 1): ameliorates, ISO PMID:32068187
- PPBP (pro-platelet basic protein): treatment, ISO PMID:29407168
- PTEN (phosphatase and tensin homolog): IEP PMID:32595526; ISO PMID:26973267 | ameliorates, ISO PMID:29990866
- RHOA (ras homolog family member A): ameliorates, ISO PMID:32068187
- RIT2 (Ras like without CAAX 2): ameliorates, ISO PMID:32068187
- RORA (RAR related orphan receptor A): IEP PMID:33174051; IEP PMID:34101510
- SDHB (succinate dehydrogenase complex iron sulfur subunit B): ameliorates, ISO PMID:35257523
- SERPING1 (serpin family G member 1): IEP PMID:26476955; ISO PMID:26476955
- SQSTM1 (sequestosome 1): treatment, ISO PMID:30144448
- TBX1 (T-box transcription factor 1): treatment, ISO PMID:27422448
- TNF (tumor necrosis factor): ameliorates, ISO PMID:32068187
- ZEB1 (zinc finger E-box binding homeobox 1): ameliorates, ISO PMID:32068187

Disease: acute myocardial infarction
Identifier: DOID:9408
Parent terms: is a myocardial infarction
